# Neuron, Colon

Organism: Homo sapiens
Source: CellMarker 2.0
Tissue: Colon
Condition: normal

Marker genes (1):
- MAPT (microtubule associated protein tau): experiment (PMID 35139155)

Cell Ontology: CL:0000540
Papers: Single-cell transcriptomic analysis of human colonic macrophages reveals niche-specific subsets. The Journal of experimental medicine 2022 (PMID 35139155)
